Organism: Homo sapiens
Source: Harmonizome dataset HMDB Metabolites of Enzymes
Set type: metabolite
Association: protein-metabolite associations by manual literature curation
Measurement: association by literature curation

Genes (34):
APOA1 APOA4 APOA5 APOB APOC3 APOE CD36 CEL CES1 CETP CPT1A CPT1B CPT2 DGAT1 DGAT2 LIPA LIPC LIPE LIPF LIPG LPL MGLL MOGAT1 MOGAT2 MOGAT3
MTTP P4HB PLB1 PNLIP PNLIPRP1 PNLIPRP2 PNPLA3 PNPLA4 SLC27A1

Gene set: TG(16:1(9Z)/20:2n6/22:1(13Z))
Link: http://www.hmdb.ca/metabolites/HMDB48792
